Relations of Saccharomyces cerevisiae TRP1 in curated interaction databases, through Pathway Commons

TRP1 interacts with ARF2 (IntAct) [PMID 10688190]; CCR4 (BioGRID) [PMID 29158339].